Organism: Sus scrofa
Source: Gene Ontology annotations
Aspect: biological process
Evidence codes: IBA biological aspect of ancestor; IEA electronic annotation

Genes annotated directly (1):
- CDC123 (cell division cycle 123): involved in, IBA; IEA

GO term: eukaryotic translation initiation factor 2 complex assembly
The aggregation, arrangement and bonding together of a set of components to form an eukaryotic translation initiation factor 2 complex.
Identifier: GO:1905143
Synonyms: eIF-2 assembly; eIF-2 formation; eIF2 assembly; eIF2 formation; eukaryotic translation initiation factor 2 complex formation
Parent terms: is a protein-containing complex assembly
